# PMC7616986-EMS181817-supplement-Supplemenatry_tables.pdf-441-BPTF_BPTF

Organism: Homo sapiens
Source: Harmonizome dataset Rummagene Transcription Factor Associations 2026
Set type: transcription factor
Association: gene-transcription factor associations from automated text-mining of biomedical literature
Measurement: association by text-mining

Genes (25):
- TMEM89 (transmembrane protein 89)
- INKA1 (inka box actin regulator 1)
- NINL (ninein like)
- E2F6 (E2F transcription factor 6)
- PPIL2 (peptidylprolyl isomerase like 2)
- FLI1 (Fli-1 proto-oncogene, ETS transcription factor)
- SIGLEC9 (sialic acid binding Ig like lectin 9)
- ZNF813 (zinc finger protein 813)
- PTPN20 (protein tyrosine phosphatase non-receptor type 20)
- PKIG (cAMP-dependent protein kinase inhibitor gamma)
- ECHDC3 (enoyl-CoA hydratase domain containing 3)
- TIPE3 (TNF alpha induced protein 8 like 3)
- PCYT2 (phosphate cytidylyltransferase 2, ethanolamine)
- PROX1 (prospero homeobox 1)
- ZBTB2 (zinc finger and BTB domain containing 2)
- ZMAT5 (zinc finger matrin-type 5)
- EVL (Enah/Vasp-like)
- H2AC25 (H2A clustered histone 25)
- C19orf73 (chromosome 19 open reading frame 73)
- KIF25 (kinesin family member 25)
- CLPX (caseinolytic mitochondrial matrix peptidase chaperone subunit X)
- LKAAEAR1 (LKAAEAR motif containing 1)
- SFXN5 (sideroflexin 5)
- DHCR24 (24-dehydrocholesterol reductase)
- FAM221A (family with sequence similarity 221 member A)

Study: PMC7616986
